Organism: Homo sapiens
Source: ChEA3 tissue library, colon
Content: genes co-expressed with the factor in samples of this tissue

Co-expressed genes (300):
CA5B ZNF101 ICA1L ZNF788P ARL10 P2RX5-TAX1BP3 KCNB1 SCIMP XKR4 ZNF333 FBXL20 CDKL5 ABCB5 SRGAP2C S100PBP ZNF549 MED28 CYSLTR1 ZC3H6 CTC-281F24.3 ZNF445 C2orf92 HELB CNR2 SCART1
ZNF382 ZNF766 CFAP92 INPP5B ZNF383 WDPCP WHAMMP3 NXPE3 USP49 C4orf36 ZNF37BP FRRS1L TMEM116 CTD-2311M21.2 LRCH3 C5AR2 MAN1C1 ZNF154 ZSCAN30 EYS SCD5 RP11-307A17.2 HLA-DQA1 TRAPPC2 HTN3
KYNU ST3GAL2 RP11-586D19.1 ORAI2 DDHD1 ARIH1 REL AF111168.1 ZNF542P ZNF791 HYPK AC156455.2 ZNF527 FAM153CP ZNF677 RILPL2 RNF115 MTO1 SLC47A1 ZNF667 DNAL1 KLRD1 TTC7B ZNF891 ZFP14
AGO3 BEST1 DENND2C RPS6KA5 CSPG4P12 CFAP74 PIK3C3 TSPAN10 GOLGA8R RP11-646I6.3 CEACAM22P PARP15 SCAND2P SLC16A7 ATXN3 CFLAR EXOSC6 ARSG OLA1P3 AP4S1 ARHGAP22 ZNF431 RP11-153M7.3 SLC7A14 ZNF844
POLN TERB1 ZNF426 TCTN1 ANKRD20A19P ZNF506 SVOP FAM228B MDM4 ZNF430 TMEM212 ZNF605 ZNF490 RAD51D DNAAF1 ZNF470 HOPX PGBD4 ZNF529 TPTE2P2 FAM241A VENTX SSTR2 ZNF559 CLN5
C3orf62 KIAA2012 HTN1 ZNF674 ZNF385C LDHAL6CP MAB21L3 ZNF8 FAM227A ZNF26 TOGARAM2 AC110926.4 RP5-1063M23.3 SLC25A45 INTU WHAMMP2 IDO2 PCDHA4 ASB3 MORN3 AL023806.1 CCDC122 ZFP82 KIR3DX1 GSG1
ZNF571 SLC36A2 ZNF599 ZNF765 PDE11A RP11-169L17.3 KIF6 TRIM73 ALG10B SFT2D2 SLC24A4 SLC4A5 ALPK1 ZNF562 ODF2L MACROD2 NPFFR1 HERC2P5 HERC2P8 MPV17L AMD1P4 CYP4F8 MORC4 THUMPD1 GALR1
ANKLE1 ORC4 ZNF675 LHFPL5 GNB5 ZNF419 ZDHHC15 ZNF793 ZBTB37 CFAP97D1 TYW5 FGF13 TCAF2 SLC26A8 LASP1NB RPAP2 LLNLF-187D8.1 MYLK3 ZNF493 MDS2 PCDHGA8 GPALPP1 SLFN12L MAGI2 SLC35E3
ARHGAP15 DNTTIP2 MLANA TEX9 SPN MIPOL1 SV2B RP11-10O17.1 NANOG ATP6V0A2 ZNF726 ZNF670-ZNF695 RAD9B USP33 CDC20B RP5-1000K24.2 ATP9B ABRAXAS1 KCNA7 FTO SHISAL2A ZNF347 UNC80 TMEM45A C8orf34
GPR82 GTF2IRD2 CA14 A2ML1 SHISA9 MGAT4C SLC36A3 SYNPO2L CYB5R5 ZNF850 KLF8 FNTA RILPL1 FRK NME7 GTF2IP7 SLC9A7 SLC16A10 SEPTIN7P2 TMEM192 C12orf76 ZNF611 ZNF264 PKD1L2 YWHAQP5
AC017081.1 AC017081.3 MCF2L2 BCO2 EFCAB6 CATSPER2 PKD2L2 RHD GFI1B FER1L5 ZBTB8B MYCBPAP TPH2 WTIP STK33 ZNF621 ZNF37A KIAA1328 SIGLEC15 IRGQ ADAMTSL3 CYP3A43 SBF2 GOLGA2P11 ZNF225
CTD-2554C21.2 SAG GVQW1 TNFRSF9 RAB21 C2orf81 PUS7L ADAM32 ZNF200 TCF23 CYP1A2 DCDC1 RICTOR ADGRD2 IFT38 TRMT9B CRX ZBTB8A ZNF665 ZNF843 RP11-483G21.3 XKR9 LRIG2 OPRM1 NEDD4

Transcription factor: ZNF548 (zinc finger protein 548)
